PMC7981264-NIHMS1666748-supplement-1666748 Supp Data11.xlsx-Terms With Genes Up Grade OV-Symbol
Homo sapiens, Enrichr library Rummagene signatures

Study: PMC7981264
Set type: gene sets mined from supplementary tables of open-access papers
Resource: https://rummagene.com/

Labelled up (69):
- ALS2 (alsin Rho guanine nucleotide exchange factor ALS2)
- APOBEC3B (apolipoprotein B mRNA editing enzyme catalytic subunit 3B)
- APOBEC3D (apolipoprotein B mRNA editing enzyme catalytic subunit 3D)
- APOBEC3F (apolipoprotein B mRNA editing enzyme catalytic subunit 3F)
- APOBEC3G (apolipoprotein B mRNA editing enzyme catalytic subunit 3G)
- APOBEC3H (apolipoprotein B mRNA editing enzyme catalytic subunit 3H)
- ASCC3 (activating signal cointegrator 1 complex subunit 3)
- ATXN2 (ataxin 2)
- BIRC6 (baculoviral IAP repeat containing 6)
- CAMKK2 (calcium/calmodulin dependent protein kinase kinase 2)
- CBX3 (chromobox 3)
- CCNE1 (cyclin E1)
- CFL1 (cofilin 1)
- CLASP1 (cytoplasmic linker associated protein 1)
- CPSF1 (cleavage and polyadenylation specific factor 1)
- DHX58 (DExH-box helicase 58)
- EED (embryonic ectoderm development)
- EEF2K (eukaryotic elongation factor 2 kinase)
- GBP1 (guanylate binding protein 1)
- GBP2 (guanylate binding protein 2)
- GBP3 (guanylate binding protein 3)
- GRK2 (G protein-coupled receptor kinase 2)
- HCLS1 (hematopoietic cell-specific Lyn substrate 1)
- HDAC2 (histone deacetylase 2)
- IFIT1 (interferon induced protein with tetratricopeptide repeats 1)
- IFIT1B (interferon induced protein with tetratricopeptide repeats 1B)
- IFIT3 (interferon induced protein with tetratricopeptide repeats 3)
- IL10RB (interleukin 10 receptor subunit beta)
- IQGAP1 (IQ motif containing GTPase activating protein 1)
- IQSEC1 (IQ motif and Sec7 domain ArfGEF 1)
- KRT19 (keratin 19)
- LIG1 (DNA ligase 1)
- LIPA (lipase A, lysosomal acid type)
- MAP2K2 (mitogen-activated protein kinase kinase 2)
- MAP4 (microtubule associated protein 4)
- MAP4K3 (mitogen-activated protein kinase kinase kinase kinase 3)
- MTDH (metadherin)
- MX1 (MX dynamin like GTPase 1)
- MX2 (MX dynamin like GTPase 2)
- NMI (N-myc and STAT interactor)
- NT5C3A (5'-nucleotidase, cytosolic IIIA)
- NUMB (NUMB endocytic adaptor protein)
- PDIA3 (protein disulfide isomerase family A member 3)
- PI4KA (phosphatidylinositol 4-kinase alpha)
- PPP1R12A (protein phosphatase 1 regulatory subunit 12A)
- PRKD2 (protein kinase D2)
- PTPRF (protein tyrosine phosphatase receptor type F)
- RAB3IP (RAB3A interacting protein)
- RAI1 (retinoic acid induced 1)
- RPN2 (ribophorin II)
- SEC23B (SEC23 homolog B, COPII component)
- SLC1A5 (solute carrier family 1 member 5)
- SMARCD2 (SWI/SNF related BAF chromatin remodeling complex subunit D2)
- SMC4 (structural maintenance of chromosomes 4)
- SRRM1 (serine and arginine repetitive matrix 1)
- SRSF2 (serine and arginine rich splicing factor 2)
- STAT1 (signal transducer and activator of transcription 1)
- TAOK3 (TAO kinase 3)
- TBC1D1 (TBC1 domain family member 1)
- TK1 (thymidine kinase 1)
- TNS1 (tensin 1)
- UBE2C (ubiquitin conjugating enzyme E2 C)
- UVRAG (UV radiation resistance associated)
- VAPA (VAMP associated protein A)
- VAPB (VAMP associated protein B and C)
- WARS1 (tryptophanyl-tRNA synthetase 1)
- WNK1 (WNK lysine deficient protein kinase 1)
- ZNF318 (zinc finger protein 318)
- ZNRD2 (zinc ribbon domain containing 2)
